Fetal Alcohol Spectrum Disorders
Homo sapiens, Enrichr library Rare Diseases GeneRIF ARCHS4 Predictions

Set type: genes associated with a disease
Resource: https://www.ncbi.nlm.nih.gov/gene/about-generif

Genes (200):
ABL1, ABLIM3, AC090094.1, ACTN1, ACTN4, ADAM9, ADAMTS2, ADGRA2, AFAP1, AFF4, ANKRD52, ANO6, APLP2, APP, ARHGAP35, ARHGEF12, ARHGEF17, ASPH, ATP2B4, BCAR1, BMP1, BMPR2, CALD1, CALU, CAPN2,
CAV1, CAVIN1, CCDC80, CCN1, CCND1, CD151, CD248, CD276, CD81, CDC42BPB, CDC50A, CDH11, CHPF2, CHST3, CKAP4, CLIC4, CLMP, CNOT12, COL12A1, COL16A1, COL18A1, COL1A1, COL4A2, COL5A1, COL5A2,
COL6A1, COL6A2, COL6A3, CRIM1, CRTAP, CSPG4, CSRP1, CTHRC1, CTIF, CTNNA1, CYTH3, DAB2, DAG1, DDR2, DKK3, DLC1, DYNC1H1, ECE1, EFEMP2, EHD2, EMILIN1, EPAS1, EVC, EXT1, FBLN2,
FBN1, FERMT2, FKBP10, FKBP9, FLNA, FN1, FNDC3B, FRMD6, FSTL1, FSTL3, GALNT2, GAS6, GNG12, GPC1, GPR107, HDLBP, HEG1, HTRA1, IGFBP4, IL6ST, ITGB1, JCAD, KANK2, KIFC3, KIRREL1,
LAMA4, LAMB1, LAMB2, LAMC1, LATS2, LMNA, LOX, LOXL1, LOXL2, LPAR1, LRP1, LRRC32, LTBP1, LTBP2, MAP4, MCAM, MEGF8, MICAL2, MMP14, MMP2, MPRIP, MRC2, MRGPRF, MXRA7, MXRA8,
MYH9, MYL9, MYLK, MYO1C, MYOF, NCKAP1, NDST1, NFE2L1, NIBAN2, NID1, NID2, NOTCH2, NPTN, NT5E, NTN4, OSMR, P3H3, PALM2AKAP2, PARVA, PCDHGB5, PCOLCE, PDGFRB, PHLDA3, PHLDB1, PLOD1,
PLXNA1, POFUT2, PPFIBP1, PTPN14, PTPRM, PVR, PXDC1, PXDN, RAB11FIP5, RAI14, RCN3, RRAS, RTN4, SASH1, SCARF2, SEC61A1, SELENON, SERPINH1, SH3BP4, SH3PXD2A, SH3PXD2B, SHC1, SLC12A4, SNX33, SPARC,
SPOCK1, SPTAN1, SPTBN1, SYDE1, TAGLN, TEAD1, THBS1, THY1, TIMP2, TLN1, TLN2, TMEM184B, TNS3, TPM4, TRAM2, TRIO, TSPAN9, UBE2H, VASN, VAT1, VCL, VEGFC, WWC2, ZC3H7B, ZCCHC24
